Structure: left dorsal aorta
Species: Mus musculus
Database: Alliance of Genome Resources curated wild-type expression
Identifier: EMAPA:16205
Parent terms: part of dorsal aorta
Child terms with annotated genes: post-ductal part of thoracic aorta (1)
Aspect: anatomical structure

Genes expressed here (11):
- Anxa2 (annexin A2): (TS13, RNA in situ) PMID:26182056
- Anxa3 (annexin A3): (TS13, RNA in situ) PMID:26182056
- Anxa6 (annexin A6): (TS13, RNA in situ) PMID:26182056
- Cd34 (CD34 antigen): (TS12, RNA in situ) PMID:9310481
- Cnn1 (calponin 1): (TS21, RNA in situ) PMID:18635823
- Ednra (endothelin receptor type A): (TS21, RNA in situ) PMID:18635823
- Epas1 (endothelial PAS domain protein 1): (TS22, knock-in reporter) PMID:18635823
- Foxc2 (forkhead box C2): (TS19, RNA in situ) PMID:9409679; (TS17, RNA in situ) PMID:9409679
- Hey2 (hairy/enhancer-of-split related with YRPW motif 2): (TS14, RNA in situ) PMID:10692439
- Mtus1 (mitochondrial tumor suppressor 1): (TS15, RNA in situ) PMID:24288149; (TS17, RNA in situ) PMID:24288149
- Runx1 (runt related transcription factor 1): (TS13, knock-in reporter) PMID:10226014

Further genes annotated to more specific terms (1):
Glmn
